Organism: Homo sapiens
Source: miEAA, NPInter mature

microRNAs (1):
- hsa-miR-106a-3p

microRNA set: RP13-122B23.8
